regulation of T cell proliferation
Macaca mulatta, Gene Ontology annotations

Any process that modulates the frequency, rate or extent of T cell proliferation.

Identifier: GO:0042129
Synonyms: regulation of T lymphocyte proliferation; regulation of T-cell proliferation; regulation of T-lymphocyte proliferation
Parent terms: is a regulation of lymphocyte proliferation; is a regulation of T cell activation
Regulates: regulates T cell proliferation
Child terms with annotated genes: regulation of immature T cell proliferation (7); positive regulation of T cell proliferation (59); negative regulation of T cell proliferation (41); regulation of activated T cell proliferation (25); regulation of alpha-beta T cell proliferation (20)
Aspect: biological process
Evidence codes: IBA biological aspect of ancestor; IEA electronic annotation

Genes annotated directly (2):
- IL27 (interleukin 27): involved in, IEA; IBA
- TNFRSF1B (TNF receptor superfamily member 1B): involved in, IBA

Genes annotated directly: involved in, IEA (8):
CD28, CTLA4, RAC2, VTCN1, LOC106993942, LOC100427967, LGALS3, Q9BDM6

Further genes annotated to more specific terms (96):
- PLA2G2D (phospholipase A2 group IID)
- LAPTM5 (lysosomal protein transmembrane 5)
- IL2 (interleukin 2)
- CCR2 (C-C motif chemokine receptor 2)
- GPNMB (glycoprotein nmb)
- BTLA (B and T lymphocyte associated)
- SHH (sonic hedgehog signaling molecule)
- AIF1 (allograft inflammatory factor 1)
- RASAL3 (RAS protein activator like 3)
- PRKAR1A (protein kinase cAMP-dependent type I regulatory subunit alpha)
- CD6 (CD6 molecule)
- TMEM131L (transmembrane 131 like)
- FOXP3 (forkhead box P3)
- TNFRSF21 (TNF receptor superfamily member 21)
- ZP4 (zona pellucida glycoprotein 4)
- TWSG1 (twisted gastrulation BMP signaling modulator 1)
- HAVCR2 (hepatitis A virus cellular receptor 2)
- VSIG4 (V-set and immunoglobulin domain containing 4)
- LEP (leptin)
- PRNP (prion protein)
- PYCARD (PYD and CARD domain containing)
- GLMN (glomulin, FKBP associated protein)
- ZP3 (zona pellucida glycoprotein 3)
- PLA2G2A (phospholipase A2 group IIA)
- SDC4 (syndecan 4)
- RIPK3 (receptor interacting serine/threonine kinase 3)
- TGFBR2 (transforming growth factor beta receptor 2)
- CRTAM (cytotoxic and regulatory T cell molecule)
- IL12B (interleukin 12B)
- HHLA2 (HHLA2 member of B7 family)
- ZBTB7B (zinc finger and BTB domain containing 7B)
- IHH (Indian hedgehog signaling molecule)
- CCL5 (C-C motif chemokine ligand 5)
- IL1B (interleukin 1 beta)
- IL4I1 (interleukin 4 induced 1)
- TRAF6 (TNF receptor associated factor 6)
- VSIR (V-set immunoregulatory receptor)
- PTPN22 (protein tyrosine phosphatase non-receptor type 22)
- NCK1 (NCK adaptor protein 1)
- PDCD1LG2 (programmed cell death 1 ligand 2)
- DLG5 (discs large MAGUK scaffold protein 5)
- IL6ST (interleukin 6 cytokine family signal transducer)
- FOXJ1 (forkhead box J1)
- JAK2 (Janus kinase 2)
- IGFBP2 (insulin like growth factor binding protein 2)
- ARG1 (arginase 1)
- IGF2 (insulin like growth factor 2)
- TFRC (transferrin receptor)
- TNFRSF13C (TNF receptor superfamily member 13C)
- IL6 (interleukin 6)
- TMIGD2 (transmembrane and immunoglobulin domain containing 2)
- ANXA1 (annexin A1)
- TARM1 (T cell-interacting, activating receptor on myeloid cells 1)
- ICOSLG (inducible T cell costimulator ligand)
- IL12RB1 (interleukin 12 receptor subunit beta 1)
- drb1
- CD209 (CD209 molecule)
- MAPK8IP1 (mitogen-activated protein kinase 8 interacting protein 1)
- CCDC88B (coiled-coil domain containing 88B)
- TNFSF9 (TNF superfamily member 9)
- IL15 (interleukin 15)
- CD81 (CD81 molecule)
- CD1D (CD1d molecule)
- CD274 (CD274 molecule)
- TYK2 (tyrosine kinase 2)
- CD46 (CD46 molecule)
- AGER (advanced glycosylation end-product specific receptor)
- VCAM1 (vascular cell adhesion molecule 1)
- LILRB1 (leukocyte immunoglobulin like receptor B1)
- IL18 (interleukin 18)
- IL23A (interleukin 23 subunit alpha)
- FADD (Fas associated via death domain)
- TNFSF4 (TNF superfamily member 4)
- CEBPB (CCAAT enhancer binding protein beta)
- IL21 (interleukin 21)
- CD276 (CD276 molecule)
- IL1A (interleukin 1 alpha)
- PLA2G5 (phospholipase A2 group V)
- RC3H1 (ring finger and CCCH-type domains 1)
- PLA2G2F (phospholipase A2 group IIF)
- CD3E (CD3 epsilon subunit of T-cell receptor complex)
- PTPRC (protein tyrosine phosphatase receptor type C)
- BMP4 (bone morphogenetic protein 4)
- A0A1D5QGH4
- NCK2 (NCK adaptor protein 2)
- MAMU-DMA (major histocompatibility complex, class II, DM alpha)
- COMMD3 (COMM domain containing 3)
- IGF1 (insulin like growth factor 1)
- CD40LG (CD40 ligand)
- IL2RA (interleukin 2 receptor subunit alpha)
- TNFRSF14 (TNF receptor superfamily member 14)
- IRF1 (interferon regulatory factor 1)
- NCKAP1L (NCK associated protein 1 like)
- ARG2 (arginase 2)
- MAMU-E (major histocompatibility complex, class I, E)
- PTPN11 (protein tyrosine phosphatase non-receptor type 11)
